Organism: Homo sapiens
Source: DSigDB
Evidence: PubChem bioassay activity

Targets (6):
- IL1B (interleukin 1 beta)
- NR3C1 (nuclear receptor subfamily 3 group C member 1): Potency 4.8966 uM; Potency 5.1169 uM; Potency 31.6228 uM
- KCNK3 (potassium two pore domain channel subfamily K member 3)
- AR (androgen receptor): Potency 0.0013 uM; Potency 0.0017 uM; Potency 0.0039 uM; Ratio Potency (uM) 0.00422353 uM
- TSHR (thyroid stimulating hormone receptor): Potency 15.8489 uM
- ESR1 (estrogen receptor 1): Potency 0.0227 uM; Potency 0.0344 uM; Potency 2.8184 uM; Potency 3.2286 uM

Compound: testosterone propionate
